Organism: Mus musculus
Source: Alliance of Genome Resources curated wild-type expression
Aspect: anatomical structure
Further genes annotated only to more specific terms: 1450

Genes expressed here (25):
- Arid1a (AT-rich interaction domain 1A): (TS19, RNA in situ) PMID:11318604
- Bmpr1a (bone morphogenetic protein receptor, type 1A): (TS20, RNA in situ) PMID:24098149
- Bmpr1b (bone morphogenetic protein receptor, type 1B): (TS19, RNA in situ) PMID:19327734; (TS20, RNA in situ) PMID:19327734
- Col2a1 (collagen, type II, alpha 1): (TS27, RT-PCR) PMID:19932774
- Creb5 (cAMP responsive element binding protein 5): (TS19, RNA in situ) PMID:15509224
- Dab1 (disabled 1): (TS21, RNA in situ) PMID:24519818; (TS22, RNA in situ) PMID:24519818; 1 more
- Dach1 (dachshund family transcription factor 1): (TS21, immunohistochemistry) PMID:11025202
- Dido1 (death inducer-obliterator 1): (TS20, RNA in situ) PMID:10393935
- Eml4 (echinoderm microtubule associated protein like 4): (TS23, RNA in situ) PMID:17196341
- Gdf5 (growth differentiation factor 5): (TS19, RNA in situ) PMID:19327734; (TS20, RNA in situ) PMID:19327734
- Gli3 (GLI-Kruppel family member GLI3): (TS19, western) PMID:22228095
- Hand2 (heart and neural crest derivatives expressed 2): (TS27, RT-PCR) PMID:19932774
- Hoxa11 (homeobox A11): (TS19, knock-in reporter) PMID:18942146; (TS20, knock-in reporter) PMID:18942146; 2 more
- Hoxa13 (homeobox A13): (TS19, RNA in situ) PMID:23913823
- Hoxd11 (homeobox D11): (TS20, RNA in situ) PMID:22708793
- Hoxd12 (homeobox D12): (TS20, RNA in situ) PMID:22708793
- Ltbp2 (latent transforming growth factor beta binding protein 2): (TS24, RNA in situ) PMID:9427531
- Msx2 (msh homeobox 2): (TS22, RNA in situ) PMID:15081361
- Myod1 (myogenic differentiation 1): (TS21, RNA in situ) PMID:22987639; (TS23, RNA in situ) PMID:30225906
- Septin9 (septin 9): (TS20, RNA in situ) PMID:12039034; (TS19, RNA in situ) PMID:12039034; 1 more
- Shh (sonic hedgehog signaling molecule): (TS23, RT-PCR) PMID:29255029; (TS21, RT-PCR) PMID:29255029; 2 more
- Sox11 (SRY (sex determining region Y)-box 11): (TS20, RNA in situ) PMID:9337129
- Tango2 (transport and golgi organization 2): (TS21, RNA in situ) PMID:8268909
- Wnt5a (WNT family member 5A): (TS24, RT-PCR) PMID:24161848; (TS22, RT-PCR) PMID:24161848
- Wnt5b (WNT family member 5B): (TS22, RT-PCR) PMID:24161848; (TS24, RT-PCR) PMID:24161848

Structure: autopod
Identifier: EMAPA:32722
Parent terms: is a limb segment
Child terms with annotated genes: handplate (164); footplate (87); hand (1055); foot (829); limb interdigital region (281); autopod skin (88); limb digit (609); autopod joint (57); metapodial pad (35)
